positive regulation of protein acetylation
Homo sapiens, Harmonizome dataset GO Biological Process Annotations 2023

Any process that activates or increases the frequency, rate or extent of protein acetylation. (Gene Ontology, GO_1901985)

Link: http://amigo.geneontology.org/amigo/term/GO_1901985
Set type: biological process
Association: gene-biological process associations from curated gene annotations
Measurement: association by literature curation

Genes (10):
BMAL1, CEP295, DDX3X, DIP2A, DIP2B, FAM161A, KAT5, PRKAA1, PRKAA2, TAOK1
